# PMC1327675__F3

Organism: Homo sapiens
Source: Harmonizome dataset PFOCR Pathway Figure Associations 2024
Set type: pathway
Association: protein-pathway associations extracted from figures in published literature
Measurement: association by literature curation

Interactive map (pathway) of 46 genes/proteins created in PathwayAssist® from the list of transcripts up-regulated in the testes of ABP-transgenic mice (Pathway Figure Optical Character Recognition, )

Genes (27):
- SLPI (secretory leukocyte peptidase inhibitor)
- CLN3 (CLN3 lysosomal/endosomal transmembrane protein, battenin)
- ETS2 (ETS proto-oncogene 2, transcription factor)
- LYZ (lysozyme)
- MYH6 (myosin heavy chain 6)
- PEX1 (peroxisomal biogenesis factor 1)
- NFYC (nuclear transcription factor Y subunit gamma)
- MYF5 (myogenic factor 5)
- CAD (carbamoyl-phosphate synthetase 2, aspartate transcarbamylase, and dihydroorotase)
- IL6 (interleukin 6)
- MYC (MYC proto-oncogene, bHLH transcription factor)
- EGR1 (early growth response 1)
- BTK (Bruton tyrosine kinase)
- CYBA (cytochrome b-245 alpha chain)
- KLK6 (kallikrein related peptidase 6)
- SHBG (sex hormone binding globulin)
- CD44 (CD44 molecule (IN blood group))
- CAT (catalase)
- ATF3 (activating transcription factor 3)
- GDNF (glial cell derived neurotrophic factor)
- CFTR (CF transmembrane conductance regulator)
- NTF3 (neurotrophin 3)
- PGR (progesterone receptor)
- TTR (transthyretin)
- MAP2 (microtubule associated protein 2)
- MME (membrane metalloendopeptidase)
- A2M (alpha-2-macroglobulin)

Study: PMC1327675
Link: https://pfocr.wikipathways.org/figures/PMC1327675__F3.html
